Relations of Homo sapiens HP in curated interaction databases, through Pathway Commons

HP interacts with ADAMTS4 (HPRD) [PMID 16099106]; ADGRG2 (HPRD) [PMID 15174051]; ADRA1B (HPRD) [PMID 15174051]; AGA (HPRD) [PMID 15174051]; AGPAT1 (BioGRID) [PMID 33961781]; AHSG (HPRD) [PMID 15174051]; AKAP1 (IntAct/BioGRID) [PMID 24981860]; ALB (IntAct/BioGRID/HPRD) [PMID 15174051]; AMPD3 (HPRD) [PMID 15174051]; AP1M1 (HPRD) [PMID 15174051]; AP4E1 (HPRD) [PMID 15174051]; APOA1 (IntAct/BioGRID/HPRD) [PMID 15174051, 15533931, 19758344, 24981860]; APOA2 (HPRD) [PMID 15174051]; APOA4 (HPRD) [PMID 15174051]; APOC1 (HPRD) [PMID 15174051]; APOC2 (HPRD) [PMID 15174051]; APOC3 (HPRD) [PMID 15174051]; APOE (IntAct/HPRD) [PMID 15174051, 19758344]; ATM (HPRD) [PMID 15174051]; ATP7B (BioGRID) [PMID 16676348]; BBC3 (HPRD) [PMID 15174051]; C1QBP (IntAct) [PMID 28565870]; C1RL (HPRD) [PMID 15385675]; CABLES1 (HPRD) [PMID 15174051]; CAMTA1 (HPRD) [PMID 15174051].
HP interacts with CCR1 (BioGRID) [PMID 33961781]; CD163 (HPRD) [PMID 11854028]; CD22 (HPRD) [PMID 11967116]; CDC45 (HPRD) [PMID 15174051]; CDCP1 (HPRD) [PMID 15174051]; CEP44 (HPRD) [PMID 15174051]; CFB (HPRD) [PMID 15174051]; CFD (HPRD) [PMID 15174051]; CFH (HPRD) [PMID 15174051]; CHKB (HPRD) [PMID 15174051]; CLCA2 (HPRD) [PMID 15174051]; CLU (BioGRID) [PMID 24981860]; CNOT1 (HPRD) [PMID 15174051]; CP (BioGRID) [PMID 24981860]; CRB1 (HPRD) [PMID 15174051]; CROT (HPRD) [PMID 15174051]; CST3 (HPRD) [PMID 15174051]; CTSL (HPRD) [PMID 15174051]; CYP3A43 (BioGRID) [PMID 33961781]; DCD (HPRD) [PMID 15174051]; DDHD2 (BioGRID) [PMID 33961781]; DDX19B (IntAct/BioGRID) [PMID 26186194, 28514442]; DDX31 (IntAct/BioGRID) [PMID 28514442, 33961781]; DERL1 (HPRD) [PMID 15174051]; DGKG (HPRD) [PMID 15174051].
HP interacts with DICER1 (HPRD) [PMID 15174051]; DMD (HPRD) [PMID 15174051]; DTWD1 (BioGRID) [PMID 33961781]; EBF2 (BioGRID) [PMID 33961781]; EGFL8 (BioGRID) [PMID 33961781]; ELAVL1 (BioGRID) [PMID 19322201]; ERGIC3 (IntAct/BioGRID) [PMID 31142615]; ESR2 (BioGRID) [PMID 29509190]; EXOSC9 (IntAct/BioGRID) [PMID 26496610]; F2 (HPRD) [PMID 15174051]; F7 (HPRD) [PMID 15174051]; FANCD2 (BioGRID) [PMID 31180492]; FBLN7 (BioGRID) [PMID 33961781]; FGA (HPRD) [PMID 15174051]; FGB (BioGRID) [PMID 24981860]; FGG (BioGRID) [PMID 24981860]; FN1 (HPRD) [PMID 15174051]; FNDC1 (BioGRID) [PMID 33961781]; FNDC5 (BioGRID) [PMID 33961781]; FOXN3 (BioGRID) [PMID 33961781]; FOXO1 (BioGRID) [PMID 36964488]; GABBR1 (HPRD) [PMID 15174051]; GADD45G (BioGRID) [PMID 21988832]; GANC (BioGRID) [PMID 35831314]; GARIN5B (HPRD) [PMID 15174051].
HP interacts with GC (BioGRID) [PMID 24981860]; GCN1 (HPRD) [PMID 15174051]; GDPD1 (IntAct/BioGRID) [PMID 26186194, 28514442, 33961781]; GFAP (HPRD) [PMID 15174051]; GJC2 (HPRD) [PMID 15174051]; GNG8 (BioGRID) [PMID 33961781]; GRAP2 (HPRD) [PMID 15174051]; GRB2 (IntAct/BioGRID) [PMID 18230642, 18624398]; GSK3B (IntAct/BioGRID) [PMID 30824926]; GSN (HPRD) [PMID 15174051]; H2BC9 (IntAct/BioGRID) [PMID 30021884]; HBB (BioGRID/HPRD) [PMID 7378053, 24981860]; HCN1 (BioGRID) [PMID 33961781]; HPR (BioGRID) [PMID 33961781]; HPX (BioGRID/HPRD) [PMID 15174051, 24981860]; HSP90AA1 (BioGRID) [PMID 31273033]; ICE2 (IntAct/BioGRID) [PMID 26186194, 28514442, 33961781]; IGDCC4 (HPRD) [PMID 15174051]; IGHG1 (HPRD) [PMID 15174051]; IGKC (HPRD) [PMID 15174051]; IGLC1 (BioGRID) [PMID 24981860]; ITGA2 (HPRD) [PMID 15174051]; ITGAM (HPRD) [PMID 11967116]; ITGB2 (HPRD) [PMID 11967116]; ITGB5 (HPRD) [PMID 15174051].
HP interacts with ITIH1 (HPRD) [PMID 15174051]; ITLN2 (BioGRID) [PMID 33961781]; JARID2 (HPRD) [PMID 15174051]; KCNMA1 (HPRD) [PMID 15174051]; KLK10 (BioGRID) [PMID 33961781]; KLK3 (HPRD) [PMID 15174051]; KRT1 (HPRD) [PMID 15174051]; KRT10 (HPRD) [PMID 15174051]; KRT13 (HPRD) [PMID 15174051]; KRT14 (HPRD) [PMID 15174051]; KRT16 (HPRD) [PMID 15174051]; KRT5 (HPRD) [PMID 15174051]; KRT6A (HPRD) [PMID 15174051]; KRT6B (HPRD) [PMID 15174051]; KRT9 (HPRD) [PMID 15174051]; LAMC3 (BioGRID) [PMID 21988832]; LAT (HPRD) [PMID 15174051]; LCN1 (BioGRID) [PMID 24981860]; LDB3 (HPRD) [PMID 15174051]; LRRK2 (IntAct) [PMID 31046837]; MAPK6 (IntAct/BioGRID) [PMID 28514442, 33961781]; MAPT (IntAct) [PMID 26402096]; MATN2 (BioGRID) [PMID 33961781]; MBNL1 (BioGRID) [PMID 33961781]; MIA2 (HPRD) [PMID 15174051].
HP interacts with MIS12 (IntAct/BioGRID) [PMID 20360068]; MVP (BioGRID) [PMID 21988832]; MYL4 (HPRD) [PMID 15174051]; NCOA3 (HPRD) [PMID 15174051]; NGB (BioGRID) [PMID 31405213]; NLRC4 (HPRD) [PMID 15174051]; NOX4 (BioGRID) [PMID 33961781]; NPHS1 (HPRD) [PMID 15174051]; NSD2 (IntAct/BioGRID) [PMID 24981860]; OBSL1 (HPRD) [PMID 15174051]; OR2T6 (HPRD) [PMID 15174051]; OR3A2 (HPRD) [PMID 15174051]; OR8D2 (HPRD) [PMID 15174051]; ORM1 (BioGRID) [PMID 24981860]; P2RX6 (BioGRID) [PMID 33961781]; PALB2 (HPRD) [PMID 15174051]; PBK (BioGRID) [PMID 33961781]; PCDH1 (HPRD) [PMID 15174051]; PCED1B (HPRD) [PMID 15174051]; PDE4B (HPRD) [PMID 15174051]; PDE6D (BioGRID) [PMID 33961781]; PDZRN4 (HPRD) [PMID 15174051]; PEG3 (HPRD) [PMID 15174051]; PF4V1 (HPRD) [PMID 15174051]; PHF11 (BioGRID) [PMID 33961781].
HP interacts with PLA2G4F (HPRD) [PMID 15174051]; PLAG1 (HPRD) [PMID 15174051]; PLSCR4 (BioGRID) [PMID 33961781]; PMEPA1 (BioGRID) [PMID 33961781]; POU6F2 (HPRD) [PMID 15174051]; PPBP (HPRD) [PMID 15174051]; PPCS (BioGRID) [PMID 33961781]; PPP1CA (IntAct) [PMID 25593058]; PPP2R2B (BioGRID) [PMID 33961781]; PRG4 (HPRD) [PMID 15174051]; PRKACB (BioGRID) [PMID 24981860]; PRKAR2A (BioGRID) [PMID 24981860]; PRKAR2B (BioGRID) [PMID 24981860]; PRR4 (BioGRID) [PMID 24981860]; PRSS3 (HPRD) [PMID 15174051]; QTRT2 (HPRD) [PMID 15174051]; RANBP2 (HPRD) [PMID 15174051]; RANBP3 (HPRD) [PMID 15174051]; RBBP6 (IntAct/BioGRID) [PMID 18230642, 18624398]; RESF1 (HPRD) [PMID 15174051]; RLF (HPRD) [PMID 15174051]; RPL11 (BioGRID) [PMID 21988832]; RYR2 (HPRD) [PMID 15174051]; SACS (HPRD) [PMID 15174051]; SARAF (BioGRID) [PMID 33961781].
HP interacts with SCAF1 (HPRD) [PMID 15174051]; SCGB1D1 (BioGRID) [PMID 33961781]; SCN5A (HPRD) [PMID 15174051]; SEC61B (HPRD) [PMID 15174051]; SEMA6C (HPRD) [PMID 15174051]; SERPINA1 (BioGRID) [PMID 24981860]; SERPINA3 (BioGRID) [PMID 24981860]; SERPING1 (HPRD) [PMID 15174051]; SETX (HPRD) [PMID 15174051]; SFXN4 (BioGRID) [PMID 33961781]; SGO2 (HPRD) [PMID 15174051]; SH3BP5 (HPRD) [PMID 15174051]; SLA2 (HPRD) [PMID 15174051]; SLC1A5 (HPRD) [PMID 15174051]; SLC25A13 (HPRD) [PMID 15174051]; SLC9A8 (HPRD) [PMID 15174051]; SLX4 (IntAct) [PMID 19596235]; SMAD3 (BioGRID) [PMID 21988832]; SMIM8 (BioGRID) [PMID 33961781]; SNX27 (IntAct/BioGRID) [PMID 28514442, 33961781]; SORBS3 (HPRD) [PMID 15174051]; SORT1 (IntAct/BioGRID) [PMID 26496610]; SPAST (HPRD) [PMID 15174051]; SPATA31A7 (HPRD) [PMID 15174051]; SSUH2 (BioGRID) [PMID 33961781].
HP interacts with ST13 (HPRD) [PMID 15174051]; ST6GALNAC6 (BioGRID) [PMID 33961781]; STATH (BioGRID) [PMID 24981860]; STX17 (BioGRID) [PMID 33961781]; TBL1X (BioGRID) [PMID 21988832]; TF (BioGRID) [PMID 24981860]; TGM2 (BioGRID) [PMID 21988832]; THRAP3 (HPRD) [PMID 15174051]; TIAM1 (HPRD) [PMID 15174051]; TLN2 (HPRD) [PMID 15174051]; TMEM115 (HPRD) [PMID 15174051]; TMEM176B (BioGRID) [PMID 33961781]; TP63 (BioGRID) [PMID 21988832]; TRAPPC11 (HPRD) [PMID 15174051]; TSC22D1 (HPRD) [PMID 15174051]; TTN (HPRD) [PMID 15174051]; TTPAL (HPRD) [PMID 15174051]; TTR (HPRD) [PMID 15174051]; UBE2U (BioGRID) [PMID 33961781]; USB1 (BioGRID) [PMID 33961781]; USP48 (BioGRID) [PMID 36607699]; VKORC1 (BioGRID) [PMID 21103663]; WASL (BioGRID) [PMID 21988832]; ZNF232 (HPRD) [PMID 15174051]; ZNF292 (HPRD) [PMID 15174051].
HP interacts with ZRANB1 (BioGRID) [PMID 35944360].